Disease: primary ciliary dyskinesia 18
Species: Homo sapiens
Database: Rat Genome Database disease ontology annotations
Description: A primary ciliary dyskinesia that is characterized by autosomal recessive inheritance with outer and inner dynein arm defect, early infantile onset of recurrent sinopulmonary infections, male infertility, and variable occurence of situs inversus and has material basis in homozygous mutation in the HEATR2 gene on chromosome 7p22.
Identifier: DOID:0110604
Synonyms: CILD18; DNAAF5-RELATED CONDITION; primary ciliary dyskinesia 18 with or without situs inversus
Parent terms: is a primary ciliary dyskinesia
Evidence codes: IAGP association of genotype and phenotype; ISS sequence or structural similarity

Genes annotated directly (1):
- DNAAF5 (dynein axonemal assembly factor 5): IAGP from ClinVar; IAGP from OMIM; IAGP from ClinVar PMID:17576681; 5 more
